Organism: Homo sapiens
Source: Enrichr
Each entry lists genes read from a pathway figure of a published paper.

PMC7352628 F7: NPM1, IL7, PLP2, PTEN, JAK3, JAK1, IL7R
PMC7251178 F1: SMAD3, SMAD2, SMAD5, SMAD4, SMAD1, BMP7
PMC7727659 F3: ATG3, NBR1, ATM, ATG7, UBAC2, ATG13, ATG12
PMC7565286 F1: ALDH1A1, RBP4, ALDH1A3, ALDH1A2, STRA6, DHRS3
PMC7290828 F1: MIP, PINK1, CLPP, OMA1, HTRA2, CLPX
PMC7301642 F5: ORM1, NBR1, ATL3, ATL1, TSPO
PMC7404778 F2: MAF, CAT, KEAP1, MPO, TNF
PMC7692643 F2: LATS2, LATS1, TAFAZZIN, MST1, CCN2, CCN1
PMC4735260 F6: SP1, CITED2, E2F1, FUNDC1, BNIP3, FOXO3, ATF4
PMC7348946 F3: CD86, LAG3, TBX21, CD80, CD28, PDCD1
PMC2987346 F2: BAD, SRF, EEF2, GRB2, ATF4, L1CAM
PMC7662576 F4: CD4, CD14, MTOR, JAK1, JAK2
PMC7162614 F6: CR1, FCN3, TG, MASP1, MET
PMC7558103 F1: NMNAT2, NAMPT, NMNAT1, NAPRT, NMNAT3
PMC7695496 F2: ATF3, IRF3, KLF4, TLR4, CH25H
PMC4032270 F3: AR, TF, MYB, TRF, F2, CS
PMC7582904 F2: EGF, STAT1, STAT2, BRAF, EGFR
PMC7263368 F1: LATS2, LATS1, PITX2, STK3, STK4
PMC6982102 F2: DES, SMS-PS, CERK, CLPP, KDR, SMS
PMC7363928 F8: CDH5, LDHA, CXCR2, CXCL1, HIF1A, TLR4
PMC7977448 F2: AIM2, NLRP1B, NLRP3, NLRC4, NLRP1, IL18, NAIP, NAIP2
PMC7084352 F3: ARG1, DDAH2, PRMT2, ODC1, PRMT5, DDAH1, PRMT1, NOS2
PMC7307818 F7: GSK3B, CDK6, CDK4, MYC, BAX, AXIN1
PMC7603366 F2: BMPR2, RAD51, ATMIN, EIF2AK4, TOPBP1, UBR5, ATM, BRCA1
PMC5583567 F3: SHC1, HRAS, DEPTOR, MTOR, ATG13
PMC8037590 F2: RPS6, PTEN, GRB2, PDK1, EIF4E, DEPTOR, MTOR
PMC7378634 F1: IL22, STAT1, STAT3, IL22B, MAK, TYK2
PMC6943888 F1: SET, APP, STAT1, BDNF, LGMN, SRPK2, BACE1
PMC8024996 F1: FOXA1, IRF3, TREX1, CGAS, DNASE2, SIRT3
PMC7994325 F2: CD4, APC, IFNG, CTLA4, ICOS
PMC7710911 F2: SRC, MAK, HBEGF, CENPB, EGFR, CCR3
PMC7765227 F3: SOCS1, STAT1, UBA7, STAT3, CCL5, PIM1, IRF7
PMC7767241 F1: LIN28A, IL6, LIN28B, STAT3, MYC
PMC7281445 F1: RIPK3, TRADD, SPATA2, TNF, MLKL, RIPK1, TANK
PMC7343516 F8: EPO, STAT3, CTSK, IL6R, NFATC1, MMP9
PMC6597188 F1: CYLD, RIPK3, TRADD, FADD, TNF, TRAF2, MLKL
PMC7025585 F1: MAVS, STAT2, IRF3, NLRP3, TNF, TLR7
PMC7456455 F1: CSF1R, CSF3R, CD40, IFNG, CD14
PMC6521028 F8: MAVS, STAT2, IRF3, TRAF3, IRF7, JAK2
PMC5737637 F2: NAMPT, QPRT, NRK, NAPRT, ACMSD, NADK

Collection: PFOCR Pathways 2023
